sudden infant death syndrome
Homo sapiens, Harmonizome dataset DISEASES Text-mining Gene-Disease Association Evidence Scores

A syndrome that is characterized by the sudden death of an infant that is not predicted by medical history and remains unexplained after a thorough forensic autopsy and detailed death scene investigation. (Human Disease Ontology, DOID_9007)

Set type: disease
Association: gene-disease associations from automated text-mining of biomedical literature
Measurement: association by text-mining

Genes (171):
SCN5A ZNF106 KCNH2 CKAP5 SLC6A4 ADCYAP1 HTR1A KCNQ1 TPH1 TAC1 MAOA TH GPD1L KCND3 MGAM FEV NBEAL1 EN2 TSPYL1 ACADVL SNTA1 TEAD2 PNMT NPS GRP
FOS CAV3 CHRNA4 KCNE1 PHOX2A DPT GAP43 MYO9A BCS1L LMX1B RYR2 SIN3B GPD1 AP1AR HYOU1 CHAT SCN3B EN1 BAZ1B SCN1B NTS VIP DBH KCNJ8 SCN3A
KCNE2 ATP2B4 P2RY1 ECHS1 CLIP3 CHGA WAPL TADA3 CDC5L CHRM2 CALCA NCK1 SCN8A ACADM GCDH G6PC1 FBXO44 DAND5 SST DMBT1 OR10K1 CYP2C9 KCNJ2 HCRT HSPD1
POMC CYP2C8 BBS10 PCK2 IL1B CD79A BDNF SIN3A HADHA TARBP2 APP DNTT HADHB AMT ADRA2C ATP5PO SCN4A PDZD2 ETFDH SGTA HCN4 HCN2 ESPN FBXW2 PPAN
KCNA2 BSN TP63 FKTN IL10 BMP1 GRIK1 IGBP1 PCK1 IGHMBP2 CBS MAP2 HSPE1 TLX3 KCNN3 ACADS IFIT1 IL6 BLOC1S6 CSN1S1 PPY MME FDX1 SFTPA1 TGFB3
AHI1 TACR1 CD68 SLC17A6 SLC22A5 AQP4 GPT ARHGEF16 IL1A FAT1 OR6B2 CASP3 CPT1A FTH1 FTL NEDD4 RIPK4 FGD1 ADRA2A VIPR1 FBLIM1 KMT2A SPSB1 EPAS1 ACSL1
CPE REXO1L1P IL1RN HTR2A HSPA1B ACHE IMMT CSN3 SLC18A3 S100A9 CSN2 DISC1 SLC37A4 KCNJ11 LDHC TFAP2A HADH TGFB2 SLC6A3 EFS MPV17
